Organism: Homo sapiens
Source: Harmonizome dataset HMDB Metabolites of Enzymes
Set type: metabolite
Association: protein-metabolite associations by manual literature curation
Measurement: association by literature curation

Genes (34):
APOA1 APOA4 APOA5 APOB APOC3 APOE CD36 CEL CES1 CETP CPT1A CPT1B CPT2 DGAT1 DGAT2 LIPA LIPC LIPE LIPF LIPG LPL MGLL MOGAT1 MOGAT2 MOGAT3
MTTP P4HB PLB1 PNLIP PNLIPRP1 PNLIPRP2 PNPLA3 PNPLA4 SLC27A1

Gene list: TG(20:4(5Z,8Z,11Z,14Z)/20:4(8Z,11Z,14Z,17Z)/22:2(13Z,16Z))
Link: http://www.hmdb.ca/metabolites/HMDB54288
